Organism: Mus musculus (genes given as human orthologs)
Source: Harmonizome dataset MPO Gene-Phenotype Associations
Set type: phenotype
Association: gene-phenotype associations from phenotyping studies of knockout mice
Measurement: association by various assays depending on phenotype

Genes (72):
- DIAPH1 (diaphanous related formin 1)
- E2F5 (E2F transcription factor 5)
- SPINK5 (serine peptidase inhibitor Kazal type 5)
- FERMT1 (FERM domain containing kindlin 1)
- LOC102723475 (potassium voltage-gated channel subfamily E regulatory subunit 1B)
- HTR2C (5-hydroxytryptamine receptor 2C)
- FCGR2B (Fc gamma receptor IIb)
- TPP1 (tripeptidyl peptidase 1)
- ABCA12 (ATP binding cassette subfamily A member 12)
- CACNA2D2 (calcium voltage-gated channel auxiliary subunit alpha2delta 2)
- CERS3 (ceramide synthase 3)
- TP63 (tumor protein p63)
- MMUT (methylmalonyl-CoA mutase)
- TGM1 (transglutaminase 1)
- ALOX12B (arachidonate 12-lipoxygenase, 12R type)
- SLC4A1 (solute carrier family 4 member 1 (Diego blood group))
- POU2F2 (POU class 2 homeobox 2)
- OPA3 (outer mitochondrial membrane lipid metabolism regulator OPA3)
- FKBP8 (FKBP prolyl isomerase 8)
- AVP (arginine vasopressin)
- PCCA (propionyl-CoA carboxylase subunit alpha)
- DGAT2 (diacylglycerol O-acyltransferase 2)
- CASR (calcium sensing receptor)
- KL (klotho)
- ARX (aristaless related homeobox)
- HAP1 (huntingtin associated protein 1)
- GBA1 (glucosylceramidase beta 1)
- ITGB4 (integrin subunit beta 4)
- MAP1B (microtubule associated protein 1B)
- SPINK1 (serine peptidase inhibitor Kazal type 1)
- NR4A2 (nuclear receptor subfamily 4 group A member 2)
- PDX1 (pancreatic and duodenal homeobox 1)
- E2F4 (E2F transcription factor 4)
- GFUS (GDP-L-fucose synthase)
- KCNJ1 (potassium inwardly rectifying channel subfamily J member 1)
- SALL3 (spalt like transcription factor 3)
- NEUROG3 (neurogenin 3)
- CDKN2C (cyclin dependent kinase inhibitor 2C)
- INS (insulin)
- BSND (barttin CLCNK type accessory subunit beta)
- SNRPN (small nuclear ribonucleoprotein polypeptide N)
- CASP14 (caspase 14)
- AQP2 (aquaporin 2)
- ST14 (ST14 transmembrane serine protease matriptase)
- SLC6A9 (solute carrier family 6 member 9)
- AQP1 (aquaporin 1 (Colton blood group))
- ATCAY (ATCAY kinesin light chain interacting caytaxin)
- CHRNG (cholinergic receptor nicotinic gamma subunit)
- REN (renin)
- ALOXE3 (arachidonate epidermal lipoxygenase 3)
- ATP6V0A4 (ATPase H+ transporting V0 subunit a4)
- BMAL1 (basic helix-loop-helix ARNT like 1)
- CLDN1 (claudin 1)
- KCNJ10 (potassium inwardly rectifying channel subfamily J member 10)
- KRT1 (keratin 1)
- ITGA3 (integrin subunit alpha 3)
- GABBR1 (gamma-aminobutyric acid type B receptor subunit 1)
- NR3C2 (nuclear receptor subfamily 3 group C member 2)
- CLDN7 (claudin 7)
- APRT (adenine phosphoribosyltransferase)
- NEUROD1 (neuronal differentiation 1)
- PRSS8 (serine protease 8)
- MSI1 (musashi RNA binding protein 1)
- ZNF423 (zinc finger protein 423)
- EPB42 (erythrocyte membrane protein band 4.2)
- TGFB3 (transforming growth factor beta 3)
- KLF4 (KLF transcription factor 4)
- NPR3 (natriuretic peptide receptor 3)
- EGFR (epidermal growth factor receptor)
- GLIS3 (GLIS family zinc finger 3)
- B4GALT1 (beta-1,4-galactosyltransferase 1)
- IGF2BP1 (insulin like growth factor 2 mRNA binding protein 1)

Gene list: dehydration
Link: http://www.informatics.jax.org/searches/Phat.cgi?id=MP:0001429
